Compound: medrysone
Species: Homo sapiens
Database: DSigDB
Evidence: approved drug, ChEMBL activity

Targets (1):
- NFE2L2 (NFE2 like bZIP transcription factor 2): Potency 58.0 nM
